Phenotype: adipose tissue necrosis
Species: Mus musculus
Database: Mouse Genome Informatics, Mammalian Phenotype annotations of single-gene genotypes
Description: morphological changes resulting from pathological death of adipose tissue; usually due to irreversible damage
Identifier: MP:0013249
Synonyms: necrotic adipose tissue
Parent terms: is a abnormal adipose tissue morphology

Genes whose perturbation gives this phenotype (2):
- Agpat2 (1-acylglycerol-3-phosphate O-acyltransferase 2): Agpat2<Gt(OST438470)Lex>/Agpat2<Gt(OST438470)Lex> PMID:21051554
- Tusc2 (tumor suppressor 2, mitochondrial calcium regulator): Tusc2<tm1Avi>/Tusc2<tm1Avi> PMID:17318811; Tusc2<tm1Avi>/Tusc2<+> PMID:17318811
